# MPT_INCREASED_HEPATOBILIARY_SYSTEM_TUMOR_INCIDENCE

Organism: Mus musculus
Source: MSigDB 2026.2.Mm, tumour phenotype ontology

greater than the expected number of tumors originating in the hepatobiliary system in a given population in a given time period

Members (107):
- Mad1l1 (MAD1 mitotic arrest deficient 1-like 1)
- Atm (ataxia telangiectasia mutated)
- Bccip (BRCA2 and CDKN1A interacting protein)
- Fancm (Fanconi anemia, complementation group M)
- Dna2 (DNA replication helicase/nuclease 2)
- Lzts1 (leucine zipper, putative tumor suppressor 1)
- Fhit (fragile histidine triad gene)
- Mir122 (microRNA 122)
- Fbxo4 (F-box protein 4)
- Rassf1 (Ras association (RalGDS/AF-6) domain family member 1)
- Hic1 (hypermethylated in cancer 1)
- Cers2 (ceramide synthase 2)
- Mcm4 (minichromosome maintenance complex component 4)
- Brca1 (breast cancer 1, early onset)
- Uaca (uveal autoantigen with coiled-coil domains and ankyrin repeats)
- Ccndbp1 (cyclin D-type binding-protein 1)
- Lgals3 (lectin, galactose binding, soluble 3)
- Foxm1 (forkhead box M1)
- Tsc1 (TSC complex subunit 1)
- Urah (urate (5-hydroxyiso-) hydrolase)
- Smurf2 (SMAD specific E3 ubiquitin protein ligase 2)
- Eaf2 (ELL associated factor 2)
- Trim62 (tripartite motif-containing 62)
- Bhmt (betaine-homocysteine methyltransferase)
- Acox1 (acyl-Coenzyme A oxidase 1, palmitoyl)
- Slc25a47 (solute carrier family 25, member 47)
- Cul9 (cullin 9)
- Fasl (Fas ligand)
- Xpa (xeroderma pigmentosum, complementation group A)
- Rad50 (RAD50 double strand break repair protein)
- Srpx (sushi-repeat-containing protein)
- Anxa7 (annexin A7)
- Stk11 (serine/threonine kinase 11)
- Entpd5 (ectonucleoside triphosphate diphosphohydrolase 5)
- Tnk1 (tyrosine kinase, non-receptor, 1)
- Tsc2 (TSC complex subunit 2)
- Bub1 (BUB1, mitotic checkpoint serine/threonine kinase)
- Tpx2 (TPX2, microtubule-associated)
- Tspan33 (tetraspanin 33)
- Prkar1a (protein kinase, cAMP dependent regulatory, type I, alpha)
- Gnmt (glycine N-methyltransferase)
- Vhl (von Hippel-Lindau tumor suppressor)
- Pex1 (peroxisomal biogenesis factor 1)
- Mfsd1 (major facilitator superfamily domain containing 1)
- Sart1 (squamous cell carcinoma antigen recognized by T cells 1)
- Ndrg2 (N-myc downstream regulated gene 2)
- Ccng1 (cyclin G1)
- Nbn (nibrin)
- Plk3 (polo like kinase 3)
- Nsmce2 (NSE2/MMS21 homolog, SMC5-SMC6 complex SUMO ligase)
- Apc (APC, WNT signaling pathway regulator)
- Rint1 (RAD50 interactor 1)
- Cbx7 (chromobox 7)
- Cdkn1a (cyclin dependent kinase inhibitor 1A)
- Atp11c (ATPase, class VI, type 11C)
- Stag1 (STAG1 cohesin complex component)
- Sptbn1 (spectrin beta, non-erythrocytic 1)
- Cat (catalase)
- Msh2 (mutS homolog 2)
- Fdxr (ferredoxin reductase)
- Pms2 (PMS1 homolog2, mismatch repair system component)
- Ccdc80 (coiled-coil domain containing 80)
- Txnip (thioredoxin interacting protein)
- Fen1 (flap structure specific endonuclease 1)
- Atad5 (ATPase family, AAA domain containing 5)
- Ranbp2 (RAN binding protein 2)
- Usp24 (ubiquitin specific peptidase 24)
- Sod1 (superoxide dismutase 1, soluble)
- Psmb9 (proteasome (prosome, macropain) subunit, beta type 9 (large multifunctional peptidase 2))
- Usp44 (ubiquitin specific peptidase 44)
- Aurkb (aurora kinase B)
- Ncoa5 (nuclear receptor coactivator 5)
- Pten (phosphatase and tensin homolog)
- Nr1h4 (nuclear receptor subfamily 1, group H, member 4)
- Mc4r (melanocortin 4 receptor)
- Htatip2 (HIV-1 Tat interactive protein 2)
- Mcm9 (minichromosome maintenance 9 homologous recombination repair factor)
- Amfr (autocrine motility factor receptor)
- Iqgap2 (IQ motif containing GTPase activating protein 2)
- Hat1 (histone aminotransferase 1)
- Gtf2ird1 (general transcription factor II I repeat domain-containing 1)
- Abcb4 (ATP-binding cassette, sub-family B member 4)
- Nf1 (neurofibromin 1)
- Krt18 (keratin 18)
- Aurka (aurora kinase A)
- Cdc20 (cell division cycle 20)
- Rassf5 (Ras association (RalGDS/AF-6) domain family member 5)
- Fzr1 (fizzy and cell division cycle 20 related 1)
- Nudt1 (nudix hydrolase 1)
- Becn1 (beclin 1, autophagy related)
- Socs1 (suppressor of cytokine signaling 1)
- Trim24 (tripartite motif-containing 24)
- S100a4 (S100 calcium binding protein A4)
- Bub1b (BUB1B, mitotic checkpoint serine/threonine kinase)
- Acox2 (acyl-Coenzyme A oxidase 2, branched chain)
- Pinx1 (PIN2/TERF1 interacting, telomerase inhibitor 1)
- Rbm38 (RNA binding motif protein 38)
- Fah (fumarylacetoacetate hydrolase)
- Sav1 (salvador family WW domain containing 1)
- Acot12 (acyl-CoA thioesterase 12)
- Ahr (aryl-hydrocarbon receptor)
- Prdx1 (peroxiredoxin 1)
- Mzf1 (myeloid zinc finger 1)
- Trp53 (transformation related protein 53)
- Bhlha15 (basic helix-loop-helix family, member a15)
- Sirt2 (sirtuin 2)
- Rcbtb2 (regulator of chromosome condensation (RCC1) and BTB (POZ) domain containing protein 2)

Exact source: MP:0010297
